Transcription factor: TEAD2 (TEA domain transcription factor 2)
Species: Homo sapiens
Database: ChEA3 tissue library, adipose
Content: genes co-expressed with the factor in samples of this tissue

Co-expressed genes (300):
MAF1, NME4, DHPS, NAPA, FLOT1, GRINA, CRELD1, ARL2, FAM89B, PARP3, NAXD, RNF5, CDK2AP2, PYGO2, GPR108, TRIR, TMEM143, FLAD1, GSTK1, NIT1, SLC35A4, SDR39U1, TMEM11, FIZ1, UNC119,
RING1, ELP5, POLR2E, MLF2, MRPL43, COX6A1, MRPL38, TMUB2, C6orf136, INTS15, CYSTM1, SIRT2, GET4, VPS72, IDH3B, EGLN2, DYNLRB1, RNF167, WDR45, GALT, TUSC2, MAPK11, ABHD14B, EDF1, WDR83OS,
MOB2, NDUFB10, SLC25A28, CD2BP2, RER1, BABAM1, CCDC106, UBAC1, HIGD2A, ZFPL1, MMP15, RHBDD2, SSU72, ARAF, GORASP1, PMF1, YBX2, DECR2, AUP1, TMEM205, PCBD1, MLX, MDH2, ZBTB7B, CKB,
PEBP1, ZNF358, ZFTRAF1, DGAT1, PRDX2, TRMT112, ECHS1, CDC37, SLC25A23, ECH1, RILP, CHCHD10, GPKOW, DNAJC30, FAM32A, SAMD10, MAPRE3, BOK, PAXX, PCED1A, FBXO6, ASCC2, R3HCC1, REPIN1, MIEN1,
CAPNS1, DNAJB2, PRR14, VPS28, POLR2J, ARL8A, AK2, OCEL1, ZFYVE19, POLR2L, DXO, TXN2, ZNF768, ZNF511, MRPL24, SELENOW, SOD1, NDN, VEGFB, RDH5, GLI4, RTL8C, TAF10, MIIP, TESK1,
TMEM120A, COX4I1, PNKD, USF2, NDUFA8, CCS, MARCHF2, TNIP2, GNPTG, C19orf53, HINT2, RTL8A, NELFE, PTMS, CSNK2B, SYNGR2, METTL25B, SAMD1, WIPI2, TMCO4, CRAT, BUD23, AURKAIP1, MRPL16, HRAS,
SLC2A4RG, KLC4, RNASEK, NDUFB8, UCKL1, SSNA1, NAA10, NDUFB4, SPOUT1, UCK1, NDUFB7, ZNF385A, PPP1R11, VPS4A, TRAPPC3, MRPL34, CDK16, DCTN3, FAM167B, PYROXD2, HCG4P11, CYB5R3, ATG4B, MRPL10, UBAP1,
NDUFA7, ZGPAT, FAM174C, SNAPIN, TSR3, KPTN, LIME1, COX6B1, CIAO2B, AKT1, DUSP23, MOSPD3, RFNG, DUS1L, CISD3, MMP24OS, ATP5MG, MRPL28, TMEM129, COX5A, MRPS26, PIGZ, NDUFS8, CDPF1, C16orf86,
PXMP2, RBM4, EIF3K, PSMD8, PYCR2, ATP5ME, CCDC92, UBQLN4, CNPPD1, FAHD2A, TYSND1, BTBD6, RBP4, TOLLIP, COMMD7, LZTR1, AGPAT2, ERAL1, ZFAND2B, GPX4, MTG2, SCRN2, GTPBP6, METTL26, TLE5,
URM1, NDUFV1, AC004057.1, NDUFA11, MRPS24, ZNF691, NDUFS3, DDA1, KLHDC3, CYB5R1, BOLA1, C1orf35, C19orf73, BANF1, ATP5MF, DDAH2, CLDND2, GIPC1, MICOS13, PIGS, PHPT1, INPP5K, NDUFA3, NDUFC1, TMUB1,
GPX1, FLOT2, TFE3, RARRES2, PHLDA3, FBXL6, TKT, CIB1, MRPS34, CDC34, BLOC1S1, SLC25A10, UBXN1, CUTA, MMP28, PCBP4, TRAPPC6A, TUBG2, QTRT1, POLR2I, MTFR1L, CENPT, KIFC2, PRKACA, POLR3H,
TSPO, ADORA1, UQCR10, CCDC12, MAP1LC3A, KIAA2013, FAM156B, TUSC1, RAB1B, COX8A, RALY, PSMB6, NDUFA6, ZNF524, RABGGTA, FBXO44, BAG6, EIF3G, DHRS7B, PHF1, FBXL12, MRPL9, CST3, SPR, NXNL1
